Relations of Homo sapiens GFRA1 in curated interaction databases, through Pathway Commons

GFRA1 interacts with AHCY (BioGRID) [PMID 35831314]; AIFM1 (BioGRID) [PMID 35831314]; BAG3 (BioGRID) [PMID 23824909]; CAPZB (BioGRID) [PMID 35831314]; CCDC6 (BioGRID) [PMID 9192898, 10829012]; DDX39A (BioGRID) [PMID 32393512]; DDX5 (BioGRID) [PMID 35831314]; DYNC1H1 (BioGRID) [PMID 35831314]; ESR2 (BioGRID) [PMID 29509190]; FAM114A1 (BioGRID) [PMID 35831314]; GDNF (IntAct/DIP/BioGRID/HPRD) [PMID 8674117, 9407096, 10829012, 20473317]; GSPT1 (BioGRID) [PMID 35831314]; GTF2I (BioGRID) [PMID 35831314]; HNRNPDL (BioGRID) [PMID 35831314]; HNRNPK (BioGRID) [PMID 35831314]; KIF2A (BioGRID) [PMID 35831314]; KIF5B (BioGRID) [PMID 35831314]; KLC1 (BioGRID) [PMID 35831314]; KRT18 (BioGRID) [PMID 35831314]; LLGL2 (BioGRID) [PMID 35831314]; NAA10 (BioGRID) [PMID 35831314]; NCAM1 (HPRD) [PMID 12837245]; NRTN (BioGRID/HPRD) [PMID 9407096, 10829012]; OGA (BioGRID) [PMID 35831314]; PARD6B (BioGRID) [PMID 35831314].
GFRA1 interacts with PCM1 (BioGRID) [PMID 9192898, 10829012]; PFN2 (BioGRID) [PMID 35831314]; PPP1CA (BioGRID) [PMID 35831314]; PRMT3 (BioGRID) [PMID 35831314]; PSMB5 (BioGRID) [PMID 35831314]; PSME1 (BioGRID) [PMID 35831314]; RAB1A (BioGRID) [PMID 35831314]; RAD50 (BioGRID) [PMID 35831314]; RDX (BioGRID) [PMID 35831314]; RET (IntAct/DIP/BioGRID/HPRD) [PMID 9192898, 10774729, 10829012, 20473317]; RNF20 (BioGRID) [PMID 35831314]; RPS6KB1 (BioGRID) [PMID 35831314]; SF3B2 (BioGRID) [PMID 35831314]; SMS (BioGRID) [PMID 35831314]; SNX5 (BioGRID) [PMID 35831314]; SOCS3 (IntAct/BioGRID) [PMID 21988832]; SORL1 (IntAct) [PMID 23333276]; TACC2 (BioGRID) [PMID 35831314]; TFG (BioGRID) [PMID 35831314]; TSN (BioGRID) [PMID 35831314]; TTC4 (BioGRID) [PMID 35831314]; UBA6 (BioGRID) [PMID 35831314].